# trichohepatoenteric syndrome 2

Organism: Homo sapiens
Source: Alliance of Genome Resources disease annotations
Evidence codes: IAGP association of genotype and phenotype; IEA electronic annotation

A trichohepatoenteric syndrome that has material basis in homozygous or compound heterozygous mutation in the SKIV2L gene on chromosome 6p21.33.

Associated genes (1):
- SKIC2 (SKI2 subunit of superkiller complex): implicated, IAGP | implicated via orthology, IEA based on SKI2 (Sce)

Identifier: DOID:0111416
Synonyms: SKIC2 & SKIV2L-RELATED DISORDERS; SKIC2-RELATED CONDITION; THES2
Parent terms: is a trichohepatoenteric syndrome
